# L-leucine transport

Organism: Danio rerio
Source: Gene Ontology annotations
Aspect: biological process
Evidence codes: IBA biological aspect of ancestor; IDA direct assay

The directed movement of L-leucine, 2-amino-4-methylpentanoic acid, into, out of or within a cell, or between cells, by means of some agent such as a transporter or pore.

Genes annotated directly (3):
- slc38a9 (solute carrier family 38 member 9): involved in, IDA PMID:33296665
- slc6a15 (solute carrier family 6 member 15): involved in, IBA
- slc6a17 (solute carrier family 6 member 17): involved in, IBA

Further genes annotated to more specific terms (2):
si:dkey-202g17.3, slc3a2a

Identifier: GO:0015820
Parent terms: is a branched-chain amino acid transport; is a neutral amino acid transport; is a L-amino acid transport
Child terms with annotated genes: L-leucine import across plasma membrane (2)
